protein transport
Escherichia coli K-12, Gene Ontology annotations

The directed movement of proteins into, out of or within a cell, or between cells, by means of some agent such as a transporter or pore.

Identifier: GO:0015031
Parent terms: is a transport; is a intracellular protein localization; is a establishment of protein localization
Child terms with annotated genes: intracellular protein transport (10); protein secretion (32); protein import (4); lipoprotein transport (3); protein transmembrane transport (41)
Aspect: biological process
Evidence codes: IBA biological aspect of ancestor; IEA electronic annotation; IMP mutant phenotype

Genes annotated directly (5):
- secA (protein translocation ATPase): acts upstream of or within, IMP PMID:6279567
- secB (protein export chaperone SecB): acts upstream of or within, IMP PMID:6403503 | involved in, IEA
- secD (Sec translocon accessory complex subunit SecD): acts upstream of or within, IMP PMID:3029032 | involved in, IBA
- secF (Sec translocon accessory complex subunit SecF): involved in, IBA
- tolB (Tol-Pal system periplasmic protein TolB): acts upstream of or within, IMP PMID:9701827 | involved in, IEA

Genes annotated directly: involved in, IEA (8):
- flhB (flagellar biosynthesis protein FlhB)
- lolB (outer membrane lipoprotein LolB)
- secY (Sec translocon subunit SecY)
- tatA (twin arginine protein translocation system - TatA protein)
- tatB (twin arginine protein translocation system - TatB protein)
- tatE (twin arginine protein translocation system - TatE protein)
- tig (trigger factor)
- tolR (Tol-Pal system protein TolR)

Further genes annotated to more specific terms (41):
csgE, csgF, csgG, flhA, fliH, fliI, fliJ, fliO, fliP, fliQ, fliR, gspC, GspDalpha, gspE, gspF, gspG, gspH, gspI, gspJ, gspK, gspL, hofC, hofQ, lolA, lolC,
lolE, nfrB, ppdB, secE, secG, tamA, tamB, tatC, tolA, tolQ, yajC, ybaV, yghD, yghE, yghF, yidC
